Organism: Drosophila melanogaster
Source: FlyEnrichr library GO Biological Process 2018
Set type: genes annotated to a Gene Ontology biological process

Genes (22):
Cul1, dock, Fmr1, foxo, gig, HDAC4, ImpL2, mts, Pp2A-29B, Pten, Ptp61F, Roc1a, Sdr, sgg, SkpA, slmb, srl, STUB1, trbl, Tsc1, wdb, wrd

Gene set: negative regulation of cellular response to insulin stimulus (GO:1900077)
